Organism: Homo sapiens
Source: GenCC gene-disease validity submissions

Genes (1):
- SETD2 (SET domain containing 2, histone lysine methyltransferase): definitive (autosomal dominant, ClinGen) PMID:16118227 PMID:18157086; strong (autosomal dominant, PanelApp Australia) PMID:29681085 PMID:32710489

Disease: SETD2-related neurodevelopmental disorder without or with macrocephaly/overgrowth
Identifier: MONDO:0800477
